Disease: Endotoxemia
Species: Homo sapiens
Database: Comparative Toxicogenomics Database
Identifier: MESH:D019446

Marker or mechanism genes (9):
- ABCB1B: PMID 20300455
- ALOX5 (arachidonate 5-lipoxygenase): PMID 15328337
- ATP5F1A (ATP synthase F1 subunit alpha): PMID 16741687
- CPS1 (carbamoyl-phosphate synthase 1): PMID 16741687
- HSPA9 (heat shock protein family A (Hsp70) member 9): PMID 16741687
- HSPD1 (heat shock protein family D (Hsp60) member 1): PMID 16741687
- NOS2 (nitric oxide synthase 2): PMID 12620498
- OTC (ornithine transcarbamylase): PMID 16741687
- SOD2 (superoxide dismutase 2): PMID 16741687
